Tethered Cord Syndrome
Homo sapiens, DisGeNET, all sources

UMLS: C0080218
Class: Disease or Syndrome

Score 0.3 or more (28):
- NAT2 (N-acetyltransferase 2)
- BHMT (betaine--homocysteine S-methyltransferase)
- CSF2 (colony stimulating factor 2)
- CYP1A2 (cytochrome P450 family 1 subfamily A member 2)
- FOLR1 (folate receptor alpha)
- FOLR2 (folate receptor beta)
- GLI3 (GLI family zinc finger 3)
- IFNG (interferon gamma)
- INS (insulin)
- MTHFD1 (methylenetetrahydrofolate dehydrogenase, cyclohydrolase and formyltetrahydrofolate synthetase 1)
- MTHFR (methylenetetrahydrofolate reductase)
- NPY1R (neuropeptide Y receptor Y1)
- PAX3 (paired box 3)
- PRSS8 (serine protease 8)
- PYY (peptide YY)
- RRM1 (ribonucleotide reductase catalytic subunit M1)
- CCL2 (C-C motif chemokine ligand 2)
- SKI (SKI proto-oncogene)
- TBXT (T-box transcription factor T)
- ZIC2 (Zic family zinc finger 2)
- SPINT2 (serine peptidase inhibitor, Kunitz type 2)
- CECR2 (CECR2 histone acetyl-lysine reader)
- GHRL (ghrelin and obestatin prepropeptide)
- VANGL2 (VANGL planar cell polarity protein 2)
- GRHL3 (grainyhead like transcription factor 3)
- FUZ (fuzzy planar cell polarity protein)
- VANGL1 (VANGL planar cell polarity protein 1)
- ZIC5 (Zic family zinc finger 5)

Score 0.1 to 0.3 (10):
- BRAF (B-Raf proto-oncogene, serine/threonine kinase)
- CREBBP (CREB binding lysine acetyltransferase)
- CTNNB1 (catenin beta 1)
- EP300 (EP300 lysine acetyltransferase)
- MNX1 (motor neuron and pancreas homeobox 1)
- LETM1 (leucine zipper and EF-hand containing transmembrane protein 1)
- NSD2 (nuclear receptor binding SET domain protein 2)
- NELFA (negative elongation factor complex member A)
- KDM1A (lysine demethylase 1A)
- HAAO (3-hydroxyanthranilate 3,4-dioxygenase)

Score below 0.1, mostly text-mined (3):
GH1 SOX17 CCNQ
